# meiotic DNA double-strand break processing involved in reciprocal meiotic recombination (GO:0010705)

Organism: Homo sapiens
Source: miEAA, GO Annotations indirect mature

microRNAs (1):
- hsa-miR-122-5p
